GO term: RNA destabilization
Species: Mus musculus
Database: Gene Ontology annotations
Description: Any process that decreases the stability of an RNA molecule, making it more vulnerable to degradative processes.
Identifier: GO:0050779
Parent terms: is a positive regulation of catabolic process; is a regulation of RNA stability; is a positive regulation of RNA metabolic process
Regulates: positively regulates RNA catabolic process
Child terms with annotated genes: tRNA destabilization (1); mRNA destabilization (101)
Aspect: biological process
Evidence codes: IEA electronic annotation; IMP mutant phenotype; ISO sequence orthology

Genes annotated directly (6):
- Dxo (decapping exoribonuclease): involved in, IMP PMID:23523372
- Lin28b (lin-28 homolog B): involved in, IEA; ISO
- Mex3d (mex3 RNA binding family member D): acts upstream of or within, ISO
- Tnfrsf1b (tumor necrosis factor receptor superfamily, member 1b): acts upstream of or within, IMP (occurs in hematopoietic stem cell) PMID:11588035
- Zc3h18 (zinc finger CCCH-type containing 18): involved in, IEA; ISO
- Zfp36 (zinc finger protein 36): acts upstream of or within, IMP (occurs in hematopoietic stem cell) PMID:11588035

Further genes annotated to more specific terms (100):
Ago2, Ago3, Alkbh5, Ang, Caprin1, Celf1, CK137956, Cnot1, Cnot2, Cnot3, Cnot4, Cnot6, Cnot6l, Cnot7, Cnot8, Cnot9, Cpeb3, Cul4a, Dcaf12, Dcp1a, Dcp1b, Dcp2, Dcps, Dhx36, Dis3l2,
Dnd1, Elavl1, Epha4, Fmr1, Fto, Fxr1, Fxr2, Gigyf2, Gtsf1, Hnrnpd, Khnyn, Khsrp, Lsm1, Mapk8, Mapk9, Mettl14, Mettl16, Mettl3, Mir144, Mir196a-1, Mir196a-2, Mir196b, Mir451a, Mir451b, Mlh1,
Mov10, Nanos1, Nanos2, Nanos3, Noct, Nynrin, Pabpn1, Pabpn1l, Pan2, Pan3, Parn, Patl1, Patl2, Pde12, Pias4, Piwil1, Piwil2, Piwil4, Plekhn1, Pnldc1, Pnpt1, Pum1, Qki, Rbm24, Rbm33,
Rbx1, Rc3h1, Rc3h2, Rida, Rock1, Rock2, Samd4, Samd4b, Senp1, Tardbp, Trim71, Tut1, Tut4, Tut7, Upf1, Ythdf1, Ythdf2, Ythdf3, Zc3h12a, Zc3h12b, Zc3h12c, Zc3h12d, Zfp36l1, Zfp36l2, Zfp36l3
